Organism: Homo sapiens
Source: Harmonizome dataset DGIdb Drug Targets 2026
Set type: drug
Association: protein-drug associations by data aggregation and curation
Measurement: association by data aggregation

Genes (9):
- ACVR1C (activin A receptor type 1C)
- MSTN (myostatin)
- CSNK1A1 (casein kinase 1 alpha 1)
- TGFBR1 (transforming growth factor beta receptor 1)
- PRKD3 (protein kinase D3)
- HSD17B10 (hydroxysteroid 17-beta dehydrogenase 10)
- CYP2C19 (cytochrome P450 family 2 subfamily C member 19)
- CYP2D6 (cytochrome P450 family 2 subfamily D member 6 (gene/pseudogene))
- CYP3A4 (cytochrome P450 family 3 subfamily A member 4)

Set: SB-431542
Link: https://dgidb.org/results?searchType=drug&searchTerms=SB-431542
